# C21orf58

Organism: Homo sapiens
Source: miEAA, miRTarBase mature

microRNAs (28):
- hsa-miR-221-5p
- hsa-miR-551b-5p
- hsa-miR-4775
- hsa-miR-4701-5p
- hsa-miR-3665
- hsa-miR-3165
- hsa-miR-8073
- hsa-miR-590-3p
- hsa-miR-149-5p
- hsa-miR-1228-3p
- hsa-miR-4794
- hsa-miR-6502-3p
- hsa-miR-4735-5p
- hsa-miR-1227-3p
- hsa-miR-4793-5p
- hsa-miR-6765-3p
- hsa-miR-363-5p
- hsa-miR-6808-5p
- hsa-miR-4736
- hsa-miR-873-5p
- hsa-miR-940
- hsa-miR-1827
- hsa-miR-107
- hsa-miR-4715-3p
- hsa-miR-4666a-5p
- hsa-miR-6867-5p
- hsa-miR-664a-5p
- hsa-miR-6893-5p
